# growth hormone receptor signaling pathway (GO:0060396)

Organism: Danio rerio
Source: FishEnrichr library GO Biological Process GeneRIF Predicted zscore
Set type: genes predicted for the term from their co-expression with genes already linked to it

Genes (52):
elocb, avpr1ab, fosab, egr2b, sim1a, egr1, angptl3, hsp90aa1.2, kank3, angptl1a, aicda, nr5a1a, mthfd1a, fgfrl1b, f10, tgfb1a, asic1a, tfpi2, rgs4, eng, chrm2a, gcgrb, rhoua, mul2, ldb2a,
fosl2, jdp2b, smad7, tnfrsf1a, ccbe1, sdc4, mef2cb, vegfd, il6st, lgr4, ddit3, srgap2, twsg1a, pdgfrb, frzb, pth4, cyp21a2, pdcd4b, egfra, smad9, abrab, mtf1, scube1, popdc2, hsp70.3,
tmem41b, epas1b
